GO term: regulation of cyclin-dependent protein serine/threonine kinase activity
Species: Drosophila melanogaster
Database: Gene Ontology annotations
Description: Any process that modulates the frequency, rate or extent of cyclin-dependent protein serine/threonine kinase activity.
Identifier: GO:0000079
Synonyms: regulation of CDK activity
Parent terms: is a regulation of protein serine/threonine kinase activity
Aspect: biological process
Evidence codes: ISS sequence or structural similarity

Genes annotated directly (2):
- CG6345 (uncharacterized protein): involved in, ISS
- CG30291 (uncharacterized protein): involved in, ISS
